499 min post first-cleavage Ce
Caenorhabditis elegans, WormBase development annotations

The time period encompassing the 499th minute post first cleavage at 20 Centigrade with respect to Sulston's lineage tree.

Identifier: WBls:0000610
Parent terms: is a occurrent; is a C. elegans life stage occurring during 2-fold embryo; part of 2-fold embryo Ce

Genes expressed at this stage: WBPaper00040986 (56):
- tbx-8 (T-box transcription factor tbx-8)
- dhhc-10 (Palmitoyltransferase)
- cep-1 (Transcription factor cep-1)
- ama-1 (DNA-directed RNA polymerase II subunit RPB1)
- lin-39 (Homeobox protein lin-39)
- F21D5.9 (C2H2-type domain-containing protein)
- rad-54.L2 (Helicase ARIP4;Helicase ATP-binding domain-containing protein)
- ges-1 (Gut esterase 1)
- pha-4 (Defective pharyngeal development protein 4)
- ttx-3 (LIM/homeobox protein ttx-3)
- nhr-25 (Nuclear hormone receptor family member nhr-25)
- gadr-1 (pseudo)
- die-1 (C2H2-type domain-containing protein)
- mnm-2 (Zinc finger protein mnm-2)
- alr-1 (Homeobox ARX homolog alr-1)
- lsy-27 (Zinc finger protein lsy-27)
- saeg-2 (Suppressor of activated egl-4 protein 2)
- moe-3 (CCCH-type zinc finger protein moe-3)
- ceh-21 (Homeobox protein ceh-21)
- eor-1 (C2H2-type domain-containing protein;Zinc finger protein)
- attf-4 (AT hook-containing protein attf-4)
- ceh-6 (Homeobox protein ceh-6)
- swsn-7 (ARID domain-containing protein;SWI/SNF chromatin remodeling complex subunit swsn-7)
- ceh-41 (Homeobox domain-containing protein)
- zip-8 (bZIP transcription factor 8)
- nhr-171 (Nuclear receptor domain-containing protein)
- elt-1 (GATA-type domain-containing protein;Transcription factor elt-1)
- R144.3 (C2H2-type domain-containing protein)
- nhr-68 (NR LBD domain-containing protein;Nuclear hormone receptor family member nhr-68)
- mab-5 (Homeobox protein mab-5)
- nhr-23 (Nuclear hormone receptor family member nhr-23)
- glp-1 (glp-1/Notch intracellular domain)
- nhr-49 (NR LBD domain-containing protein;Nuclear hormone receptor family member nhr-49)
- fkh-4 (Forkhead box protein fkh-4)
- myrf-2 (Myelin regulatory factor homolog 2, N-terminal)
- egl-5 (Homeobox protein egl-5)
- C50F7.5 (Basic proline-rich protein)
- C25D7.10 (TPT domain-containing protein)
- egl-27 (Egg-laying defective protein 27;GATA-type domain-containing protein)
- lin-26 (Transcription factor lin-26)
- tps-2 (Alpha,alpha-trehalose-phosphate synthase;Trehalose-6-phosphate phosphatase C-terminal domain-containing protein)
- cdc-5L (Cell division cycle 5-like protein)
- sup-37 (C2H2-type domain-containing protein)
- madf-10 (MADF domain-containing protein)
- ceh-16 (Homeobox protein engrailed-like ceh-16)
- nhr-69 (Nuclear hormone receptor family member nhr-69)
- rbm-26 (C3H1-type domain-containing protein;RRM domain-containing protein)
- pgp-3 (Multidrug resistance protein pgp-3)
- sdz-28 (BTB domain-containing protein)
- nfyb-1 (Nuclear transcription factor Y subunit nfyb-1)
- ceh-43 (Homeobox domain-containing protein;Homeobox protein ceh-43)
- dsl-1 (Delta-like protein dsl-1)
- elt-6 (Transcription factor elt-6)
- unc-130 (Forkhead box protein unc-130)
- cnd-1 (Neurogenic differentiation factor 1)
- pal-1 (Homeobox protein pal-1)
